microRNA set: regulation of vasoconstriction
Species: Homo sapiens
Database: miEAA, miRPathDB GO Biological process mature

microRNAs (9):
- hsa-miR-27a-5p
- hsa-miR-133a-5p
- hsa-miR-133b
- hsa-miR-146a-5p
- hsa-miR-126-3p
- hsa-miR-3201
- hsa-miR-21-5p
- hsa-miR-4791
- hsa-miR-199a-5p
